Organism: Homo sapiens
Source: miEAA, NPInter mature

microRNAs (20):
- hsa-miR-103a-2-5p
- hsa-miR-485-3p
- hsa-miR-149-3p
- hsa-miR-193b-3p
- hsa-miR-425-3p
- hsa-miR-877-3p
- hsa-miR-136-3p
- hsa-miR-16-1-3p
- hsa-miR-30b-3p
- hsa-miR-335-3p
- hsa-miR-503-3p
- hsa-miR-424-5p
- hsa-miR-425-5p
- hsa-miR-6884-5p
- hsa-miR-15b-5p
- hsa-miR-127-5p
- hsa-miR-195-3p
- hsa-miR-548b-3p
- hsa-miR-497-3p
- hsa-miR-151b

microRNA set: SNRNP200
